positive regulation of 1-phosphatidyl-1D-myo-inositol 4,5-bisphosphate biosynthetic process
Homo sapiens, Gene Ontology annotations

Any process that activates or increases the frequency, rate or extent of 1-phosphatidyl-1D-myo-inositol 4,5-bisphosphate biosynthetic process.

Identifier: GO:1902648
Synonyms: positive regulation of 1-phosphatidyl-1D-myo-inositol 4,5-bisphosphate anabolism; positive regulation of 1-phosphatidyl-1D-myo-inositol 4,5-bisphosphate biosynthesis; positive regulation of 1-phosphatidyl-1D-myo-inositol 4,5-bisphosphate formation; positive regulation of 1-phosphatidyl-1D-myo-inositol 4,5-bisphosphate synthesis; up regulation of 1-phosphatidyl-1D-myo-inositol 4,5-bisphosphate anabolism; up regulation of 1-phosphatidyl-1D-myo-inositol 4,5-bisphosphate biosynthesis
Parent terms: is a positive regulation of phospholipid biosynthetic process; is a regulation of 1-phosphatidyl-1D-myo-inositol 4,5-bisphosphate biosynthetic process
Regulates: positively regulates 1-phosphatidyl-1D-myo-inositol 4,5-bisphosphate biosynthetic process
Aspect: biological process
Evidence codes: IDA direct assay; IEA electronic annotation

Genes annotated directly (4):
- PLCH2 (phospholipase C eta 2): involved in, IDA PMID:25887399
- DGKH (diacylglycerol kinase eta): involved in, IDA PMID:25887399
- PITPNM2 (phosphatidylinositol transfer protein membrane associated 2): involved in, IDA PMID:25887399; IEA
- PITPNM1 (phosphatidylinositol transfer protein membrane associated 1): involved in, IDA PMID:25887399; IEA
